GO term: NADP+ biosynthetic process
Species: Homo sapiens
Database: Gene Ontology annotations
Description: The chemical reactions and pathways resulting in the formation of nicotinamide adenine dinucleotide phosphate (NADP+) from NAD+. NADP+ is a coenzyme that interconverts with its reduced form, NADPH, in many redox and biosynthetic reactions.
Identifier: GO:0006741
Synonyms: NADP (oxidized) biosynthesis; NADP (oxidized) biosynthetic process; NADP (reduced) biosynthesis; NADP (reduced) biosynthetic process; NADP anabolism; NADP biosynthesis
Parent terms: is a purine nucleotide biosynthetic process; is a NADP+ metabolic process; is a nicotinamide nucleotide biosynthetic process; is a NAD+ metabolic process
Aspect: biological process
Evidence codes: IBA biological aspect of ancestor; IEA electronic annotation

Genes annotated directly (4):
- IDH2 (isocitrate dehydrogenase (NADP(+)) 2): involved in, IEA
- NAMPT (nicotinamide phosphoribosyltransferase): involved in, IEA
- NMNAT2 (nicotinamide nucleotide adenylyltransferase 2): involved in, IEA
- NADK (NAD kinase): involved in, IEA; IBA
